Organism: Homo sapiens
Source: Enrichr library Rummagene transcription factors
Set type: gene sets mined from supplementary tables of open-access papers
Resource: https://rummagene.com/

Genes (15):
- TP73 (tumor protein p73)
- FOXO1 (forkhead box O1)
- GOPC (golgi associated PDZ and coiled-coil motif containing)
- GRID1 (glutamate ionotropic receptor delta type subunit 1)
- ITGB4 (integrin subunit beta 4)
- CDKN1A (cyclin dependent kinase inhibitor 1A)
- NRG2 (neuregulin 2)
- MTOR (mechanistic target of rapamycin kinase)
- EGFR (epidermal growth factor receptor)
- MAP1LC3B2 (microtubule associated protein 1 light chain 3 beta 2)
- CASP3 (caspase 3)
- MAP1LC3B (microtubule associated protein 1 light chain 3 beta)
- FOS (Fos proto-oncogene, AP-1 transcription factor subunit)
- ATF4 (activating transcription factor 4)
- BNIP3L (BCL2 interacting protein 3 like)

Set: PMC10248509-Data Sheet 6.CSV--Autophagy AND GSE22255 DE-Genes NOT GSE58294 DE-genes NOT GSE66724 DE-Genes NR4A2
Study: PMC10248509, GSE22255, GSE58294, GSE66724
